Organism: Homo sapiens
Source: miEAA, Cellular miRNAome Highly expressed mature

microRNAs (12):
- hsa-miR-182-5p
- hsa-miR-205-5p
- hsa-miR-30a-5p
- hsa-miR-191-5p
- hsa-miR-181a-5p
- hsa-miR-27a-3p
- hsa-miR-141-3p
- hsa-miR-21-5p
- hsa-miR-22-3p
- hsa-miR-26a-5p
- hsa-let-7a-5p
- hsa-let-7f-5p

microRNA set: Highly expressed in Nasal epithelial cell
